Organism: Mus musculus
Source: miEAA, GO Annotations indirect mature

microRNAs (10):
- mmu-miR-139-3p
- mmu-miR-194-5p
- mmu-miR-1969
- mmu-miR-329-3p
- mmu-miR-362-3p
- mmu-miR-3967
- mmu-miR-466i-3p
- mmu-miR-5121
- mmu-miR-743a-3p
- mmu-miR-743b-3p

microRNA set: postganglionic parasympathetic fiber development (GO:0021784)
